# NCIH2066 LUNG TenPx14

Organism: Homo sapiens
Source: Enrichr library CCLE Proteomics 2020
Set type: proteins with high abundance in a cell line or tissue by mass spectrometry
Resource: https://portals.broadinstitute.org/ccle

Genes (878):
A1CF, AACS, AAMDC, ABCB5, ABCB6, ABHD3, ABL1, ACAT2, ACD, ACLY, ACTL6B, ADAMTS3, ADAT3, ADCK2, ADCY10, AFDN, AFF1, AGR2, AGT, AKAP7, AKIRIN2, AKR1B10, AKR7A2, AKT1S1, ALDH1A1,
ALG6, ALKBH6, ALKBH7, ALX1, AMACR, AMDHD1, AMER2, ANAPC11, ANAPC16, ANG, ANKHD1, ANKRD10, ANKRD17, ANKRD39, ANKRD40, ANKRD54, ANKS1A, ANXA13, AP3B2, AP3S2, APOM, ARFGEF3, ARHGAP11A, ARID1B, ARID3A,
ARL3, ARMC6, ARRB2, ARSB, ARSL, ASH1L, ASPSCR1, ASRGL1, ATAD5, ATE1, ATF2, ATF6, ATG12, ATG16L1, ATG5, ATG9A, ATG9B, ATXN7L2, ATXN7L3B, B4GALT3, BACE1, BACH1, BBS4, BLTP3A, BORA,
BORCS8, BPGM, BRCA2, BRF2, BRPF3, BRSK1, BSN, BTBD2, C10orf88, C14orf119, C14orf93, C19orf25, C1QL1, C2orf68, C3orf38, C4orf33, CACTIN, CADM3, CADPS, CALD1, CAMK2B, CAMK2D, CAMSAP3, CARD17P, CARHSP1,
CARMIL2, CASKIN2, CASTOR2, CBFA2T2, CBFA2T3, CBR1, CBX1, CBX2, CCDC126, CCDC167, CCDC32, CCDC43, CCDC60, CCDC77, CCDC88A, CCHCR1, CCNA1, CCS, CCSER1, CD2AP, CD93, CD99, CDAN1, CDC25B, CDC25C,
CDC34, CDC45, CDCA2, CDH10, CDIN1, CDK12, CDKAL1, CDO1, CEP131, CEP192, CEP350, CEP41, CEP43, CEP57L1, CEP72, CEP76, CES3, CETN3, CFDP1, CFL2, CGGBP1, CHAF1A, CHAF1B, CHD6, CHD7,
CHFR, CHGA, CHGB, CHML, CHMP1B, CHMP2B, CIRSR, CIZ1, CLEC16A, CLK1, CLPP, CLTCL1, CMC2, CMTM5, CNKSR3, CNRIP1, CNTN1, COA3, COCH, COL5A3, COLEC11, COMMD8, COPE, COPS8, COX6A1,
CPE, CPEB4, CPLX1, CPLX2, CRACD, CREB3L2, CRELD2, CRISPLD2, CRKL, CRTC1, CRYM, CSDE1, CSPP1, CSTF2T, CT47A1, CTAG1A, CTC1, CUTA, CWC25, CXXC4, CYP3A4, DACH1, DBF4, DCAF11, DCP1A,
DCPH1, DCTN5, DCTN6, DDAH2, DDT, DEAF1, DENND4A, DGCR6L, DGCR8, DHRS7, DISP1, DLGAP4, DLL1, DLL3, DLX2, DLX6, DMAC1, DMWD, DNAH9, DNAJB4, DNAJC12, DNAJC6, DOHH, DONSON, DOT1L,
DPH6, DTYMK, DUS3L, DUSP19, DUSP23, DVL2, DYNLRB1, DYNLT2B, E2F1, EAF1, EAPP, EBF4, EDEM3, EEF1AKMT2, EEF1B2, EEF1D, EEPD1, EHBP1, EHMT1, EID2, EIF3J, EIF4EBP2, EIF4ENIF1, EIF5A, ELAVL2,
ELAVL4, ELL2, ELP5, ENOPH1, ENOSF1, ENY2, EPS15L1, ESCO1, ESS2, F10, FAIM, FAM117B, FAM133B, FAM13A, FAM168A, FAM174B, FAM177A1, FAM204A, FAM219B, FAM222B, FAM50A, FAM53C, FANCF, FASN, FBXL15,
FBXL6, FBXO5, FCHO1, FDPS, FDX1, FGFR4, FIZ1, FOXG1, FOXP2, FOXP4, FOXRED1, FSD1L, FTL, FXR2, G3BP2, GAGE3, GALK1, GALNT11, GAMT, GAS2, GAS2L3, GATC, GBA2, GCA, GCG,
GCLC, GDAP1, GEMIN2, GFRA1, GIGYF1, GIGYF2, GKAP1, GLI4, GLOD4, GMNN, GNAO1, GOLM2, GPBP1L1, GPR108, GPRIN3, GPX4, GREB1L, GSR, GSTA4, GYG1, HAAO, HDDC3, HECTD3, HECW2, HEMK2,
HERC2, HGD, HGH1, HID1, HIPK1, HIPK3, HIRIP3, HJURP, HLCS, HMGB3, HMGCR, HMGCS1, HNF1A, HOOK1, HOXC4, HPCA, HROB, HSD17B7, HSPA1L, HSPA2, ID4, IDH2, IFT27, IFT43, IGFBP2,
IGFBP5, IGFBPL1, ILKAP, ILRUN, IMPA1, INPP5E, INSM1, IQSEC1, IQSEC2, IREB2, IRGQ, ITGB1BP1, JPH1, KANSL1, KANSL2, KBTBD6, KBTBD7, KCP, KCTD18, KCTD2, KCTD20, KCTD8, KCTD9, KDM4B, KDM6B,
KHDRBS2, KHDRBS3, KHSRP, KIAA0586, KIF18B, KLHDC2, KLHDC7A, KMT5C, KNSTRN, KRCC1, LASP1, LCA5, LCORL, LDLR, LIN28A, LIN54, LIN7A, LNP, LRCH3, LRRC31, LRRC42, LRRC45, LRRFIP1, LSM1, LSM14A,
LTO1, LYRM7, LYRM9, MAF1, MAGEA2, MAGEB2, MAML3, MAN1A1, MANEAL, MAP1A, MAP2K2, MAP7, MAPK1, MARCKS, MARS2, MBD4, MBIP, MBOAT1, MCRIP1, MDP1, MED1, MED4, MED9, MEOX2, METAP1D,
METAP2, MGMT, MIB2, MID1IP1, MIEN1, MIIP, MINDY4, MIS18A, MKRN3, MLF1, MLLT1, MLXIP, MMACHC, MMADHC, MMUT, MPC1, MPHOSPH9, MPLKIP, MPV17L2, MRFAP1, MRM3, MSANTD4, MSL1, MSTO1, MTCL3,
MTERF2, MTNAP1, MTURN, MUC13, MUC17, MYEF2, MYPOP, MYT1, NAAA, NAP1L5, NARF, NAT9, NATD1, NAV1, NCALD, NCAM1, NCAPH2, NCOA1, NCOA5, NCOA6, NDC80, NDRG2, NDST1, NDUFAB1, NECAP1,
NEU1, NEURL4, NEUROD1, NFASC, NFATC4, NHERF1, NIPBL, NKIRAS1, NKIRAS2, NNT, NOSIP, NOTUM, NQO2, NR0B1, NSD2, NSF, NSRP1, NUBPL, NUDCD2, NUDCD3, NUDT16, NUDT22, NUDT9, NUFIP1, NUP35,
NUP42, NUP43, NUP62, OBSL1, OFD1, OGG1, OLFM3, ONECUT2, OSBPL11, OTUD3, OTUD4, OVCA2, PABPC1, PABPC1L, PAF1, PAG1, PAGR1, PAIP1, PALLD, PAX2, PAXIP1, PAXX, PCBP4, PCDHGB2, PCF11,
PCGF2, PCM1, PCSK1, PCSK1N, PDCD2, PDCL, PDE3B, PDE6D, PDLIM5, PDXDC1, PEMT, PET100, PET117, PEX5L, PGLS, PGM5, PGP, PGS1, PHACTR2, PHC2, PHF8, PHPT1, PHYHIPL, PICK1, PIGW,
PIMREG, PIN1, PIN4, PKN3, PLEKHA1, PLEKHA8, PLEKHM3, PLPP6, PMF1, PMS1, PMVK, PNKP, POFUT4, POLR2K, POLR2L, POLR3GL, POLRMT, PPFIA3, PPIA, PPIL2, PPIL3, PPIL4, PPM1A, PPM1F, PPM1L,
PPP1CB, PPP1R12C, PPP1R3F, PPP2R3B, PPP6R2, PRKAA2, PRKAB1, PRKAB2, PRMT7, PRODH, PROX1, PRR11, PRR12, PRR14L, PRXL2A, PSMB6, PTGR2, PTMA, PTOV1, PTP4A3, PTPDC1, PYCR3, RAB39A, RAB3C, RABEP1,
RABL6, RAD23A, RAD51AP1, RADX, RANBP3, RANGRF, RAP1GAP, RAP1GAP2, RASA4, RASSF6, RBBP8, RBM48, RBMXL2, RBP1, RECQL4, RELL1, REPS1, REXO1, RFNG, RGN, RICTOR, RIMS2, RIOK3, RNF10, RNF115,
RNF14, RNF146, RNF4, RNF41, RNF8, RNPC3, ROCK1, RP9, RPAIN, RPS6KC1, RRM2, RSRC1, RTCB, RTN1, SAFB, SAFB2, SAMTOR, SAPCD2, SASH1, SAT2, SATB1, SATB2, SC5D, SCAF1, SCAND1,
SCG2, SCG3, SCGN, SCLY, SCML2, SCNM1, SCRIB, SCRN3, SDHAF2, SEMA6A, SENP7, SERPINI1, SESTD1, SFR1, SGO2, SGTA, SH3BGR, SH3GL1, SIPA1L2, SIPA1L3, SIRAL2, SIVA1, SKA1, SKA2, SKA3,
SKAP2, SKP2, SLC22A23, SLC25A11, SLC38A3, SLC7A2, SLFN13, SLFN14, SLU7, SMAD1, SMAD5, SMARCA4, SMARCAD1, SMARCAL1, SMARCE1, SMCR8, SMOC1, SMTN, SNAP25, SNAP29, SNAPC5, SNRNP27, SNRNP48, SNTA1, SORBS1,
SOX2, SP2, SP8, SPAG7, SPATS2L, SPC24, SPC25, SPDL1, SPECC1L, SPEG, SPIN2B, SPP1, SPSB2, SPTB, SREBF2, SRXN1, SS18L1, SSU72, STBD1, STEEP1, STN1, STRN3, STX1A, SUGP2, SULT1B1,
SULT1C4, SUMO1, SUMO2, SYBU, SYN1, SYNRG, SYP, SYT7, TADA2A, TAF10, TAF11, TAF1D, TAF9B, TBC1D4, TBCC, TCEAL8, TCF3, TDP2, TDRD12, TDRD3, TECPR1, TEPSIN, TERF1, TET2, TEX30,
TF, THAP4, THSD7A, TIMM8B, TIPIN, TJAP1, TLCD4, TLE5, TMEM126B, TMEM141, TMEM176B, TMEM242, TMEM263, TMEM38B, TMOD2, TMPO, TNRC6A, TNRC6B, TOB1, TOPBP1, TOX4, TP53, TP53BP2, TP73, TPMT,
TRAF4, TRAK2, TRAPPC6B, TRIM72, TRIM9, TRMT10A, TRMT44, TROAP, TRPT1, TSC22D1, TSEN34, TSKU, TSPAN13, TTC33, TTC39C, TTC5, TUBB2A, TUBB2B, TXNDC11, TXNDC16, TXNDC17, UAP1L1, UBAC1, UBE2A, UBE2C,
UBE2D4, UBE2L3, UBE2R2, UBE2S, UBE2T, UBOX5, UBR3, UBXN6, UFC1, UFD1, UGDH, UNC13A, UNC13B, UNK, UQCR10, USP16, USP38, VARS1, VBP1, VGF, VIL1, VLDLR, VSTM2L, VWA5B2, WAC,
WASH6P, WBP2, WIPF3, WNK1, WNK3, WRAP53, XPA, XRCC1, YAE1, YJU2, YJU2B, YRDC, YWHAE, ZBED1, ZBED5, ZBED8, ZBTB10, ZBTB12, ZBTB32, ZC3H12C, ZC3HAV1, ZC3HAV1L, ZCCHC10, ZCCHC14, ZDHHC14,
ZFAND1, ZFAND3, ZFAND5, ZFAND6, ZFP36, ZFPM1, ZFTA, ZFYVE16, ZMAT5, ZNF219, ZNF3, ZNF318, ZNF326, ZNF337, ZNF33A, ZNF652, ZNF66, ZNF672, ZNF692, ZNF696, ZNF76, ZNHIT3, ZNRF2, ZSCAN25, ZSCAN5A,
ZUP1, ZZEF1, ZZZ3
